Organism: Danio rerio
Source: Alliance of Genome Resources disease annotations
Evidence codes: IEA electronic annotation

Associated genes (1):
- clu (clusterin): marker via orthology, IEA based on CLU (Hsa)

Disease: nasal cavity adenocarcinoma
A nasal cavity carcinoma that derives from epithelial cells of glandular origin.
Identifier: DOID:4930
Synonyms: adenocarcinoma of nasal cavity; adenocarcinoma of the nasal cavity
Parent terms: is a adenocarcinoma; is a nasal cavity carcinoma
